Compounds and their targets, Probes & Drugs
Organism: Homo sapiens

PD169574: JAK1 (biochemical pActivity 5.89); JAK2 (biochemical pActivity 5.59); JAK3 (covalent; biochemical pActivity 7.54)
JAK3-IN-6: JAK1 (biochemical pActivity 5.92; cellular pActivity 7.16); JAK3 (biochemical pActivity 5.92; cellular pActivity 7.16)
PD169563: JAK1 (biochemical pActivity 6.14); JAK3 (covalent; biochemical pActivity 6.51)
PD169586: JAK1 (biochemical pActivity 6.23); JAK3 (covalent; biochemical pActivity 6.43)
PD169594: JAK1 (biochemical pActivity 6.28); JAK3 (covalent; biochemical pActivity 7.11)
PD169585: JAK1 (biochemical pActivity 6.45); JAK3 (covalent; biochemical pActivity 6.99)
Aromatic bicyclic compound 1: JAK1 (biochemical pActivity 6.94); SRC (biochemical pActivity 8.0); JAK2 (biochemical pActivity 7.82)
PD169582: JAK1 (biochemical pActivity 7.05); JAK2 (biochemical pActivity 7.16); JAK3 (covalent; biochemical pActivity 7.02)
JAK1-IN-4: JAK1 (biochemical pActivity 7.07); JAK2 (biochemical pActivity 4.89)
PF-04965842: JAK1 (biochemical pActivity 7.54); JAK2 (biochemical pActivity 6.1); TYK2 (biochemical pActivity 5.9)
INCB-047986: JAK1 (biochemical pActivity 7.9; cellular pActivity 7.9); MERTK (biochemical pActivity 6.52); JAK2 (biochemical pActivity 7.6; cellular pActivity 7.6)
PROTAC JAK1 degrader 1: JAK1 (biochemical pActivity 8.28)
GDC-4379: JAK1 (biochemical pActivity 9.19); JAK2 (biochemical pActivity 8.99)
PD241658: JAK1 (cellular pActivity 5.65); JAK3 (cellular pActivity 7.24)
PD241882: JAK1 (cellular pActivity 5.92); JAK3 (cellular pActivity 6.96)
PD216279: JAK1 (cellular pActivity 5.96); TYK2 (cellular pActivity 7.64)
PD241623: JAK1 (cellular pActivity 6.14); JAK3 (cellular pActivity 6.43)
PD241774: JAK1 (cellular pActivity 6.17); JAK3 (cellular pActivity 6.41)
JP-6: JAK1 (cellular pActivity 6.6); JAK2 (cellular pActivity 8.7)
PD141917: JAK1 (cellular pActivity 6.9); JAK2 (cellular pActivity 8.3)
PD141919: JAK1 (cellular pActivity 7.0); JAK2 (cellular pActivity 8.49)
JP-5: JAK1 (cellular pActivity 7.1); JAK2 (cellular pActivity 8.7)
PD141927: JAK1 (cellular pActivity 7.1); JAK2 (cellular pActivity 8.7)
JP-2: JAK1 (cellular pActivity 7.2); JAK2 (cellular pActivity 7.1)
PD141926: JAK1 (cellular pActivity 7.2); JAK2 (cellular pActivity 8.4)
PD134442: JAK1 (cellular pActivity 7.28)
PD141922: JAK1 (cellular pActivity 7.3); JAK2 (cellular pActivity 8.4)
AZ-3: JAK1 (cellular pActivity 7.49)
PD141939: JAK1 (cellular pActivity 7.5); JAK2 (cellular pActivity 7.1)
PD141916: JAK1 (cellular pActivity 7.6); JAK2 (cellular pActivity 8.89)
JP-4: JAK1 (cellular pActivity 7.7); JAK2 (cellular pActivity 7.2)
PD142254: JAK1 (cellular pActivity 7.9); JAK2 (cellular pActivity 8.2)
JP-1: JAK1 (cellular pActivity 8.0); JAK2 (cellular pActivity 8.2)
PD141932: JAK1 (cellular pActivity 8.49); JAK2 (cellular pActivity 7.6)
PD142243: JAK1 (cellular pActivity 8.49); JAK2 (cellular pActivity 7.6)
PD142244: JAK1 (cellular pActivity 8.49); JAK2 (cellular pActivity 7.7)
PD135186: JAK1 (covalent; biochemical pActivity 6.69); JAK3 (covalent; biochemical pActivity 6.92)
PEFICITINIB: JAK1 (inhibitor); JAK3 (inhibitor)
lirucitinib: JAK1 (inhibitor; biochemical pActivity 6.5)
XL019: JAK1 (inhibitor; biochemical pActivity 6.87); JAK3 (inhibitor; biochemical pActivity 6.67); JAK2 (inhibitor; biochemical pActivity 8.66; cellular pActivity 8.7)
